GO term: microtubule anchoring at microtubule organizing center
Species: Rattus norvegicus
Database: Gene Ontology annotations
Description: Any process in which a microtubule is maintained in a specific location in a cell by attachment to a microtubule organizing center.
Identifier: GO:0072393
Synonyms: microtubule anchoring at microtubule organising centre; microtubule anchoring at MTOC
Parent terms: is a microtubule anchoring
Child terms with annotated genes: microtubule anchoring at centrosome (11)
Aspect: biological process
Evidence codes: IBA biological aspect of ancestor; ISO sequence orthology

Genes annotated directly (2):
- Bicd1 (BICD cargo adaptor 1): involved in, IBA; ISO
- Bicd2 (BICD cargo adaptor 2): involved in, ISO

Further genes annotated to more specific terms (11):
Bbs4, Ninl, Cep19, Map1s, Ccdc68, Dctn1, Pcm1, Ccdc120, Nin, Kif3a, Hook3
